Sendai virus (strain Enders): curated Gene Ontology annotations
Source: UniProt-GOA
Evidence codes: ISS sequence or structural similarity

GTPase activity (molecular function, GO:0003924)
- L (RNA-directed RNA polymerase L): enables, ISS
